TNFRSF17 (Homo sapiens): relations recorded in curated interaction databases

TNFRSF17 interacts with AGPAT1 (IntAct/BioGRID) [PMID 28514442]; APBB1 (IntAct) [PMID 24284412]; CD70 (IntAct/BioGRID) [PMID 28514442, 33961781]; CMTM7 (IntAct/BioGRID) [PMID 32296183]; FAM171A1 (IntAct/BioGRID) [PMID 28514442, 33961781]; INTS7 (IntAct/BioGRID) [PMID 28514442, 33961781]; OPA3 (IntAct/BioGRID) [PMID 28514442, 33961781]; ORC5 (BioGRID) [PMID 33961781]; OTULINL (IntAct/BioGRID) [PMID 28514442, 33961781]; PEX16 (IntAct/BioGRID) [PMID 32296183]; PRKN (IntAct/BioGRID) [PMID 28514442, 33961781]; RHOA (BioGRID) [PMID 33961781]; TARBP1 (IntAct/BioGRID) [PMID 28514442, 33961781]; TMBIM6 (IntAct/BioGRID) [PMID 32296183]; TNFSF13 (BIND/HPRD) [PMID 10973284, 15542592, 15846369]; TNFSF13B (BIND/IntAct/BioGRID/HPRD) [PMID 10801128, 10908663, 12721620]; TRAF1 (BioGRID/HPRD) [PMID 10903733]; TRAF2 (BioGRID/HPRD) [PMID 10903733]; TRAF3 (BioGRID/HPRD) [PMID 10903733]; TRAF5 (IntAct/BioGRID) [PMID 20676093]; TRAF6 (IntAct/BioGRID) [PMID 20676093]; TSPAN6 (IntAct/BioGRID) [PMID 28514442, 33961781]; ZMPSTE24 (IntAct/BioGRID) [PMID 28514442, 33961781].